# SF126

Organism: Homo sapiens
Source: Harmonizome dataset GDSC Cell Line Gene Expression Profiles
Set type: cell line
Association: gene-cell line associations by differential expression of gene across cell lines
Measurement: gene expression by microarray

High expression (54):
CSDC2, RAD1, SLC12A7, ASPN, SLC14A1, TCN2, CDH6, ADGRA2, SNED1, NFIC, COLEC12, FKBP14, CDH12, SSX3, SEMA5A, TP53I11, BGN, DIPK1A, TNS2, RHOBTB3, COL1A1, FKRP, ACKR1, FAP, FLCN,
NUAK1, PCOLCE, ARHGEF17, FOXF1, SIK2, TERF1, THRA, BRD9, KANK2, HCFC2, THY1, CKAP4, COL16A1, GNA12, CFI, TBC1D19, MFAP4, PSRC1, LOXL1, HS2ST1, DAP, NKX3-2, CDH10, SLC66A1, CNTNAP1,
ZBTB20, GDF5, WLS, ADH5

Low expression (155):
SUPT20H, KPNA3, FNDC3A, SH3BGR, E2F5, NEK11, JTB, ZNF141, LARP4B, EAF2, VPS72, RCBTB1, GTPBP4, DMTN, PLCG2, SSTR2, GUCY1B2, CLIC5, PTGIS, GNA13, MRPL9, PRUNE1, TPH1, TNFRSF13B, RPL24,
TDRD3, COL4A3, XRCC4, TOMM70, NIF3L1, DLGAP1, CHRNA9, HMHB1, IPO5, CNTNAP2, DNASE1L3, RYR1, DUS4L, HAX1, ENPP4, PWP2, PNLIPRP1, AMBP, POLR3C, VAV2, TTC17, EFL1, CALB1, PCSK6, GART,
LGSN, RNF125, RPS6, SLC29A1, CNMD, TBC1D22B, IRS4, ZNF10, XCL1, PVALB, POLR1D, ING1, MRPS31, ASCL1, NKX2-1, FOLR3, SNUPN, PRO2964, COQ3, MYCN, PLN, AMN, ELMO1, DDX51, KLHL11,
PDPR, MCM3AP-AS1, SLC25A21, ENDOD1, JADE3, CFHR5, EPB41, LAD1, SUSD5, PLAGL2, LSAMP, PDSS1, PUM3, GTF3A, PGAM2, CORIN, ZNF263, NBEAL2, CPLX2, PSMD4, MRPL24, PCNP, CA7, DHX35, RPGR,
GJD2, GRM8, VIPR2, NPY5R, OVOL2, SH2D2A, CSN3, UBE2Q1, GZMH, MLLT10, DNAJA3, PTENP1, NOP16, CBL, VNN2, AK2, YME1L1, REEP1, TNP1, LRPPRC, PPP6R3, TSKS, NDUFAB1, BOLA1, FASTKD5,
RMND5A, CERS6, PAX3, ADGRL4, SDHAF3, ERMP1, BCO1, CDC42SE1, OR2F2, KCNQ1, MS4A2, PPEF1, KCNH1, MRPL58, CHD1L, TUBB1, LCK, ARID3B, GCM1, PIWIL1, VNN1, DUOX2, TRMT13, GNRH2, PRR15L,
DTX2P1-UPK3BP1-PMS2P11, SPANXC, MYO1D, DIAPH2, KIN
